GO term: regulation of heme biosynthetic process
Species: Macaca mulatta
Database: Gene Ontology annotations
Description: Any process that modulates the frequency, rate or extent of the chemical reactions and pathways resulting in the formation of heme.
Identifier: GO:0070453
Synonyms: regulation of haem biosynthesis; regulation of haem biosynthetic process; regulation of heme anabolism; regulation of heme biosynthesis; regulation of heme formation; regulation of heme synthesis
Parent terms: is a regulation of tetrapyrrole biosynthetic process
Regulates: regulates heme biosynthetic process
Child terms with annotated genes: positive regulation of heme biosynthetic process (3)
Aspect: biological process
Evidence codes: IEA electronic annotation

Genes annotated directly (1):
- SRRD (SRR1 domain containing): involved in, IEA

Further genes annotated to more specific terms (3):
- SLC6A9 (solute carrier family 6 member 9)
- MIMS2 (mitochondrial inner membrane scaffold 2)
- ABCB7 (ATP binding cassette subfamily B member 7)
